Organism: Mus musculus
Source: singleCellBase
Tissue: Mandibular arch

Markers, PMID 30638444 (1):
Barx1

Markers, PMID 30638444 (1):
Hand2

Cell type: Mesenchymal cells, Mandibular arch
Subtypes: Neural crest derived mesenchyme cells 1; Neural crest derived mesenchyme cells 2
Papers: Hedgehog signaling patterns the oral-aboral axis of the mandibular arch
